# Metastatic Neuroblastoma

Organism: Homo sapiens
Source: DisGeNET, all sources
Class: Neoplastic Process

Score 0.1 to 0.3 (1):
MYCN

Score below 0.1, mostly text-mined (30):
IL10 TH ARG1 CCND1 BCL2 CASP8 DCX DDC ATN1 LPAR1 GZMB IL6 L1CAM MCL1 KMT2A NBL1 PPT1 SST TAC1 ST8SIA2 STC2 CD163 EFS PAICS MTHFD2
IL22 FOXP3 IL21 TINAGL1 MICOS10-NBL1

UMLS: C4722306
